DISC1
Homo sapiens, Enrichr library BioPlex 2017

Set type: proteins that physically interact with the named protein or belong to its complex
Resource: http://bioplex.hms.harvard.edu/

Genes (14):
P4HA2 TCL1B NDEL1 RIBC1 SKP2 CELA1 ASB3 DYNC1I1 STX11 BORCS6 CRYBA4 CDC16 P4HA3 MYF6
